Organism: Homo sapiens
Source: ENCORI (starBase), predicted sites supported by Argonaute CLIP-seq

Targets (2609):
NUP153, ZBTB37, CCDC117, GINS3, POLR2J, RBM38, SERTAD2, CANX, DUSP5, SLC16A14, VAPB, ZNF597, LATS2, SNAP29, L3MBTL2, ARSJ, MED13, RORA, IPO8, ZFP36, PPP6C, REEP3, DLG3, PDPN, CPEB4,
TMEM41B, MTG2, ARRDC4, PCMTD2, BMI1, C19orf47, ATF6, AHSG, DNAJB6, MBP, EDIL3, TOR1A, UBE2G1, CNN3, LITAF, SV2A, RBM39, SLC35F1, CCNI, OXSR1, BCL2L1, TNFAIP3, BTBD2, PUS7L, F2R,
EXOSC2, GALNT2, FSTL1, TPM2, C22orf39, PTPN3, IBA57, SLX9, NOVA1, PLPPR4, NEMP1, SBF2, RFXAP, DOHH, TMEM250, CDR2, HSPG2, MTMR4, RPN1, CALM3, PPAT, RFX3, NR5A2, TBR1, PSEN1,
DDHD2, NELFCD, ANXA2, GMFB, PNRC2, ELP2, TIPARP, UBE4B, ASIC1, EIF5, TGIF2, HIP1, TRERF1, RNF144A, SMURF2, PFAS, MTHFD2, SOAT1, KIF3A, NCOA6, BCOR, SRPK2, SRSF6, TFAM, AMMECR1,
SMG1, SYNCRIP, DNAJC16, ATF3, SGTA, CCDC85A, APMAP, SLC19A1, LPIN2, ARHGAP21, CRY2, SLC30A1, OTUD4, NUP155, PITHD1, SLC7A11, DPYSL3, KLHL42, AC008581.2, SYT4, RPS6KA2, ETNK1, KRAS, KSR1, STIM2,
EEIG1, RAPH1, GDAP1, STEAP4, RCAN2, SAPCD2, KIRREL1, ABHD5, VGF, MTSS2, MMP3, EP300, TRIM5, DCBLD1, HPS5, ADORA2B, EGLN1, CASC3, EID1, RNF213, SP1, PKIA, IKZF5, AR, ITSN2,
ENTR1, TMX2, TMEM9B, EGFR, AMD1, ATP6V1A, CLOCK, INTS6, TOB1, RPL24, CTNNBIP1, COG3, PXYLP1, AKT2, TMA16, LONRF2, PDE8B, SIK1, MPRIP, NOB1, NLN, NECTIN2, TFRC, WARS2, PRDX6,
SLC22A23, ATP5MC3, EYA4, BOD1L1, FOXO3, NOTCH2, LARP4, NLGN4Y, LRRC58, LIN7A, VANGL1, CIC, OVCA2, IL1RAP, PWWP2A, CXCL16, COL7A1, ETF1, PRTG, SUMO2, ATXN2L, PLA2G4F, DYRK2, ZNF100, PSAP,
MIGA2, GOLGA8A, SUPT16H, GOLM1, ATP6V0D1, SHISAL1, BTG2, SIRPA, ATXN2, RAP2B, TIRAP, KMT5B, ATL3, ST3GAL2, MAP1B, HIC1, EXPH5, NFKBID, AK4, ENTPD7, GCC2, PHF3, MAPK10, METAP2, PCYOX1,
LPL, NRCAM, URB2, GANAB, RFC3, DDAH1, AC068580.4, UBXN2A, PNISR, GALNT3, PHLPP2, RCAN1, CEP135, SLC35F6, SP2, RO60, UGT8, FBXW8, EHD1, ICE1, ALDH5A1, UQCC3, MTRR, LUZP1, MESP1,
UBE2D1, RRAS2, UAP1, ZNF609, APCDD1, ZNF253, NOL11, MMAB, CCNL2, CCDC88C, ARHGAP19, EIF3B, SYNM, DPH1, CCN1, HCLS1, ATP6V1E1, PDK4, AFAP1, VPS26A, SEMA6D, SFT2D2, CSRP2, SRP9, CENPM,
FGFBP3, ZNF516, UHRF2, PRKX, TYRO3, BIRC5, CLIP4, CAP1, NF1, PET117, G3BP2, MAP4K3, FBXO46, NRAS, ARMC8, CARD8, SCARB2, RAB39B, PIP4K2B, C11orf58, DUT, FAM117B, PPIL4, RNF38, ADD3,
KHSRP, MLXIP, TMEM167A, LPCAT1, LONRF1, NKTR, LDLRAP1, ST3GAL5, OAS2, CCT5, EPHA4, TLK2, NIPSNAP2, UBR1, LGALSL, CTDSP2, HMGCR, HSDL1, AKAP6, ZCCHC24, PNMA6A, KMT5C, STMN2, SMOC2, ORC5,
NGRN, ZMYND11, INPPL1, PIP5K1C, SELENON, RASSF5, FAM222A, STOM, RNF41, BAG2, DOT1L, ZNF148, GPT2, QKI, ADAT2, OGT, RSBN1L, CILK1, SRSF3, STK40, GNAI2, RASA2, MAN2A1, CCNK, PXDN,
GATAD1, PHYHIPL, MTCL1, BNIP3, FILIP1, CDC25B, SPEN, HOXA5, DNM1L, TBL2, TRDN, KATNAL1, USP6NL, ENAH, RRP15, EIF2S3, TCF4, CPEB2, SULT4A1, C6orf120, ST6GALNAC3, TMED10, SMIM14, DGCR8, NR3C1,
HNRNPC, NPAS3, RRM2, ALCAM, PRKD3, FGF2, KIAA0319L, ERLEC1, ABHD6, JOSD1, TOP1, TMEM121B, PKP4, ANP32E, AKIRIN1, SETX, PBXIP1, NCBP2, SNX25, PLEKHH1, SEMA3B, ATRN, COBLL1, DCTN4, MIGA1,
FBXO30, RDX, HIF1AN, AL139300.1, CAP2, ABCA5, SUZ12, RCOR1, CALB2, CNNM2, FEM1C, WBP1L, HIC2, FHIP2A, UBXN2B, SLC39A13, RNF40, MAZ, AGAP1, WTAP, CIAPIN1, KLHL21, PBRM1, AAGAB, MAP2K4,
UNC13A, NPLOC4, BRSK2, FYN, DGUOK, KMT5A, U2SURP, PPP1CC, MTMR1, NR2F2, CALCOCO1, PDIA5, XPO5, ZNF329, ZNF385A, CLDN12, MXD1, EPAS1, WDR47, PTPRJ, CLSTN2, CTNNA1, ZFP82, CAMK2D, MAP4K5,
SHISA5, UBE2J1, ZNF397, MAIP1, MLPH, CTTN, NDUFAF6, DCK, GGCT, GRIN2A, ZZZ3, ALDH3A2, PISD, PURB, WEE1, UVRAG, PELI1, PRLR, FBRSL1, NIPAL3, DIXDC1, IRF2BP2, PTAR1, PWWP3A, RRAGD,
SIPA1L3, TMA7, ALB, SIRAL2, MYLIP, OGG1, VMA12, TXLNA, NCEH1, CSNK1G1, LATS1, TROAP, ANTXR2, CERS6, SGPL1, HDHD3, ARIH2, SPATA13, ROCK1, NCOA7, EIF2S2, TWSG1, IL6ST, C19orf25, SNCG,
TPM3, HNRNPA1, DYRK1A, SRP72, CYP1B1, GFPT1, APC, FOSL2, RIMS2, CHML, NRBF2, MLLT10, GDA, PPIP5K2, SLITRK5, GET4, IER5, LIMK2, RNF182, TDRP, MEGF9, RTKN2, UBXN7, ARID2, FBXW7,
STAT1, SLC18B1, RBM12, SEPTIN10, TMEM181, UBE2F, FAM174C, KIF21A, CLCN3, GJC1, MYSM1, GALNT1, LAMTOR4, GATA2, CD276, ZNF24, LPP, TP53BP1, AP2M1, TMX4, ELOVL1, ATP6V0A1, COL18A1, DCLK2, CHLSN,
TRAPPC8, ZBTB11, SCD5, DYRK3, ZNF561, SOS1, CCND1, RDH14, SETD5, SLC6A15, CNST, DPY19L3, MASTL, PPP4R2, DYNC2LI1, ZDHHC7, ELL2, NFE2L2, FAS, AFF1, GAB1, ESYT2, CBX5, CD99L2, TAOK1,
SAMD8, EML1, KIAA0513, C1RL, HSPA9, CIRBP, ACTR2, SOX11, INO80D, MBD6, SUN1, CARF, PEX19, UBR3, DCAF10, TBP, PVR, ZNF146, PHB1, UBE2QL1, CDK18, AC048338.1, FUBP1, CNOT1, VAV2,
ERG28, RYBP, PALS2, PIKFYVE, PCP4, F3, SHB, ZNF500, SSX2IP, CKAP4, PCBD1, TTPAL, SBK1, ARNT2, CAPZA1, SP6, NFIL3, RELN, STBD1, DUSP2, DNMBP, ABCD3, PRICKLE2, ERP29, ZWINT,
CREG2, SNRPC, HYCC2, TTN, DEPDC1B, DMXL2, AGO2, PPP1CA, F2RL2, KCTD20, LMNB1, SHC1, OS9, LMAN2L, FNBP1, HIPK1, SEMA7A, PSME1, POLR1A, MRFAP1L1, AGAP3, SPTLC2, RBM12B, MATCAP2, AAK1,
SNX12, ZNF12, CDH13, AC244197.3, GRIN2D, BNIP2, LAPTM4B, PNKD, CDH11, ITGA5, MMGT1, PBX1, EFHD2, LIPT2, ORMDL1, C1D, EMSY, RAB4B, GNS, TNIP2, SEMA6A, NSD1, NAAA, MACIR, ATXN10,
NOP10, NUP210, OTUD3, TXNDC5, YWHAB, YPEL3, HOXA10, ADGRL2, UHMK1, GPR107, CALD1, CAPRIN2, MINPP1, MBTPS1, ZBED11, NFAT5, SCAF8, CBL, GLCE, TNRC18, ZNF217, KPNA1, AL445524.2, HOXB8, RCHY1,
PHACTR2, GSE1, SAMD10, ARHGEF39, ASH2L, NCK1, OSTM1, PPFIA1, THRA, TP53INP1, TM4SF1, PPP1R12A, MTCL2, MAPK9, PHF20, ZNF614, CDS2, TGIF1, TNKS2, SEC61A1, GFM1, SLC9A1, DENND11, VPS18, CD55,
DERL1, AKIRIN2, MAD2L1BP, PIK3C2B, C1orf115, VBP1, SMG9, ITGA8, SLC37A3, PDE4D, TAB2, PIERCE1, CASD1, AC069544.1, ATXN7, TRAF3, SEC22C, SLC35F5, B4GALT3, PURA, TBL1X, BCL7A, RASAL2, MSI2, PRKDC,
M6PR, MRPS25, GPI, GLS, SORBS2, SH3BP2, S1PR2, ZFP36L1, BLTP1, SPTBN1, ANGEL2, PDS5A, RAB14, E2F3, TBKBP1, CREBRF, ZFAND6, ROCK2, SLC23A2, THOC5, NRP2, C1orf198, NAV2, DIS3, DPY19L4,
SRSF1, ZMPSTE24, WASHC4, ITCH, ZMAT3, GNG2, MTARC1, TMEM126B, RESF1, UBE2Z, CAMK2A, HOXC11, KITLG, SNRNP27, TUBB2A, SLC30A10, PPM1H, TEAD2, CNTNAP2, CHST2, UQCC6, NEBL, MKI67, ADGRL4, SFRP1,
SWAP70, PDE1A, CNR1, ASXL1, VAT1, DCP2, NKX3-1, NAA50, RPS6KC1, PGBD5, PTGFRN, H3-5, KDM3B, SELENOI, FBXL20, FXYD6, TRPS1, RPL19, ZNF142, LIN54, AMOTL1, RBM25, FRMD6, TXN2, ADCY1,
CBFB, NABP1, BMP1, RNF19B, AK2, LGR4, AC013489.1, SLK, MEX3C, NUMB, GIPC1, MET, GATA3, KDM2A, TENT5A, ZFAND1, MTF2, OSBPL2, SLC36A1, KIF1A, C3orf52, USP42, ZIC5, ZFAND3, DCLK1,
AC022414.1, ABITRAM, FN1, AC093512.2, FAM234B, ZRANB1, VSIG10, CDC42EP3, CCDC47, TEAD1, CCT3, USB1, CELF2, PANK1, ZDBF2, EPHA2, PRKAA2, USP9X, UBXN8, HMGN1, AL441992.2, SUSD6, DDX54, EEIG2, TTC9,
FBXO25, ARMCX2, MRPL43, ARFGEF1, FUT9, RRP36, PFKL, DYNLL2, ENTREP3, VPS26B, HNRNPL, ALDH9A1, SOCS6, ARL5A, ZNF431, FAM168B, SERPINH1, ARFGEF2, FZD7, EPS15, APOL6, STARD7, CIAO1, RASSF3, SZRD1,
TXLNG, GALNT7, CCND2, CDC25A, TRIM14, CDR2L, CXXC1, MRPL42, MED14, TMTC4, DDX5, ATP5MJ, SERP1, PALS1, CHKA, FUBP3, TRAPPC10, PDGFRB, C2CD2L, TOPBP1, TASOR, SH3KBP1, WASL, RMI2, LRRC1,
EPS8, PPP6R3, AP1S2, ARHGEF11, RNF215, ARL2BP, STIMATE, BX470111.1, SLC5A3, LDLR, WAC, TCEA1, RBBP5, CDON, SNU13, TEX2, SRP68, HIPK3, KMT2E, PPFIBP1, TPR, MADD, QTRT2, PRX, TMEM161B,
ERO1A, GK5, PLEKHJ1, RPN2, ADAMTSL1, MARCHF6, URGCP, ARHGAP5, TOMM6, RAC1, KANK2, CDC50A, BRWD3, SORL1, ALG8, ZNF708, INSIG2, DST, MTERF1, PYCR2, CCNG1, HAS2, ITGA3, IDI1, GTF2A1,
IGSF3, COMMD3-BMI1, ADAMTS1, HOXD13, GAS6, ZNF559, RPS6KA4, NDUFA10, KATNBL1, CSNK1D, MED28, IPPK, PTPRT, SSH1, WDR1, MAGT1, IFITM10, HCFC1, SEC24A, GSK3B, SLITRK6, RAPGEF5, SLC6A6, DAP, GNB5,
EFCAB14, CCNT2, AGFG1, ZBTB47, STX7, TBC1D2B, SPRYD3, H2AZ1, YOD1, RAP1B, RGMB, CHDH, MID1IP1, TF, LRRC14, ASB7, ARPC4, AC048338.2, CDC42, SLC7A1, MIA-RAB4B, TTC17, ALDOA, S100PBP, JADE1,
EDRF1, RGS2, PSD3, PTPA, ST3GAL1, TMEM39A, SNRPB, NEU3, NEK6, GM2A, ZBTB34, GALNT5, ATXN1, ECT2, GTF2F1, BEND3, PIK3C3, ARHGEF12, CPEB3, RAB5A, TAF4B, NMB, CNN2, TET3, EPHB1,
ATP6AP1, STRBP, CNEP1R1, RIMOC1, LFNG, WNK3, NADK, ANKFY1, PPME1, MARCHF3, AP1G1, ZBTB10, PAIP2, LYPD3, LRBA, PAN3, RIMS4, YWHAQ, ITM2C, BSN, PNPLA6, ENSA, BTG1, SEC11A, RNF111,
ZNF460, CACNB2, TMEM170B, FBXO28, TNPO1, MAML2, BLOC1S2, TAX1BP3, TMUB1, UGCG, YAP1, ATP6AP2, MYCBP2, GOT2, ZNF264, CYP20A1, LOX, DDX6, TRAK1, BLOC1S6, SNAP25, GGA3, SCARB1, PCGF2, EFNA3,
SIKE1, HDHD2, NEURL1B, SLC36A4, MREG, NUP50, MINDY3, ABLIM1, PRRC2C, IGF2BP3, SS18, DPYSL2, SLC9A7, ZNF440, ABHD2, SFSWAP, RAE1, QARS1, SYBU, ACER2, HBEGF, FBXO10, HGH1, BCL7B, FAM20B,
RC3H1, CDK14, KRR1, XRCC2, FBXO17, SPRY4, PGAP1, UBE2G2, MDN1, ABL1, RGS16, PEA15, KCTD12, SEC24C, CLK2, FIGN, ID4, TTC3, ANP32B, TBC1D24, RBFOX1, NXF1, IQSEC1, ASAP1, ANLN,
APOOL, PODXL, PSPC1, CNTLN, DCAF12, SLC35A5, CCBE1, ZNF276, FMNL3, JMJD8, GPATCH2, NDRG1, ZNF562, POPDC1, KPNA3, DZIP1L, APAF1, TIMCC, WDR45B, HECA, KLF2, INAVA, PDPK1, SYNJ2BP, CACUL1,
HACE1, NFYB, GPC4, TIAL1, ZMYND8, KPNA4, SERTAD4, CACFD1, GNB1, COPZ1, RALGAPA2, EIF4EBP2, VPS4B, SLC25A11, TMEM43, WAPL, ZNF436, GOLGA8B, FOXP4, IL16, JMJD1C, OLR1, MED13L, SLC6A8, NPAS2,
RIT1, SEMA4C, ZFY, NCOA1, SV2B, TMEM50A, PEG10, BLCAP, PRKCD, PAX9, MOB1B, POGK, BUB1, TRIM37, TMEM65, ZNF443, MCL1, FAT4, KDM4B, SNTA1, TMC7, ABHD17C, ZXDB, CTH, MMUT,
EXOC8, JPT2, LYSMD3, BRD1, RPS6KB2, RAP2C, CRYZ, THSD4, SELENOS, ZBTB38, SNX33, IFNLR1, NCKAP1, GRB2, LBH, MPDU1, H3-3B, TMTC3, LETMD1, GPD2, ZNF619, GTF3C4, ARIH1, KIAA0040, SLF2,
OSBP, ZNF226, MS4A7, MVB12B, TRIQK, XPO1, LIMCH1, ARID5B, CCDC149, C6orf89, POP1, MTPN, APLP2, CTDSPL, STK4, KCTD10, NAPB, CCSER1, THUMPD1, PI15, NEK7, EFR3A, LPGAT1, CELSR2, GPBP1,
AL049650.1, ZER1, NXT2, DUSP16, FOXP2, PLXNA2, PLPP3, MINDY2, SHANK3, KLF6, GATAD2A, HMGXB4, NSA2, GXYLT1, VANGL2, NOLC1, EMC8, NCOA3, CAVIN2, ATP9A, DLAT, CHMP2B, MRPL14, FAAP100, SLIT2,
NR2F1, EIF2AK4, HGS, TAF11, ELAVL2, NEO1, TBC1D16, RAB10, RNF44, SLC35E3, FJX1, SLC29A4, BET1L, FAM168A, PLA2R1, TMEM39B, ADCY6, UNC80, PCDH1, TMT1A, ZBTB33, UBN2, SAV1, PTGER4, LONP2,
NIPA1, CD93, NAV1, SLC39A14, RFC1, YEATS4, ARHGAP32, ZNF627, COX8A, PTBP3, WWC2, LRATD2, GARRE1, DDX1, EPB41L1, PLK2, ZNF624, SLC11A2, SCG5, NUDT21, ELAVL1, ERG, UBXN4, EGR1, CALR,
SEPTIN11, TMPO, PRKCB, KDM3A, UBE4A, IGF2BP1, G6PC3, ZNF780B, TFPI, PLEK, SNN, COA6, GTF2E1, ZFHX4, AFF4, SLC31A1, SKA2, PHF19, ZNF124, HSPH1, GOLGA4, FZD5, ANKS1A, LRR1, SLC4A10,
CARM1, YWHAG, CMTR2, SRL, LMLN, GALNT11, XRCC5, TAF1A, SEC22A, HNRNPA2B1, RAB15, TMX1, SCAMP3, WDR35, SLC25A25, TGM2, DNAJC6, IRX3, SGPP1, ELMO1, SEC62, PCSK6, RAPGEF2, ACAP2, RTF1,
NUAK1, SMAD2, ID2, RYK, NUCKS1, NPEPPS, ELP6, PRPF40A, PPIL2, RIC3, SMAD1, ZNF579, TLE3, ATP11A, ANKRD12, KDM1A, ABHD10, MAP2, TATDN3, VASH1, PIK3R1, PAQR4, TNS3, HEG1, RIOK1,
SHQ1, TDP1, VAV3, SYP, DENND2C, NET1, DCLRE1B, ADO, RAB4B-EGLN2, RNMT, EN2, MYO6, ZNF462, TBL1XR1, ATP1A2, PLAU, NTN1, TET1, IPMK, MKNK2, PMAIP1, PTCH1, UBE2V1, NCOA5, SMC5,
QPRT, KDM5C, UBE2N, RPS6KB1, ADGRA3, GPBP1L1, TMEM101, TIE1, RUNX1T1, OLFM3, EVL, GXYLT2, FAM171A1, DEPP1, NTRK2, TPT1, OAF, GIGYF1, KMT2C, DNER, ZDHHC17, SMIM13, FBXO33, DVL2, PRPF38A,
TMBIM6, EPHB2, SMG7, CISH, JAM3, ATAD2, CAPN7, PTCD3, ANKRD40, KLC1, CDC14B, SSR3, BRK1, COA7, HSPD1, EPDR1, CEP85L, SIX4, SPOUT1, ABCA1, UBE2Q1, PRKAR1A, SOWAHC, GPR161, HOXC6,
HHIP, DKK1, PPIF, PGM1, C2CD2, SUSD1, PIGK, USF3, WDCP, ARL13B, ATF2, ORMDL3, CDK8, BMP2K, MED15, CLIC4, PREX1, METAP1, HIPK2, SLC38A7, DNM1, PEDS1-UBE2V1, USP45, ULK2, CBX2,
PLAG1, NFKBIA, TBC1D9B, SUDS3, EMP1, SDR39U1, CRMP1, MRRF, ARK2C, NTPCR, MAP3K2, DDX3Y, FLRT3, HAT1, CDIP1, UBAP1, HMBOX1, GRB10, SLC4A7, PLA2G15, TRIB1, HOXA13, ELAPOR1, ZFYVE1, ERLIN2,
TMEM254, ZMYM4, CAMK4, ZEB1, ZBTB44, PER2, TBK1, AC046185.1, GPD1L, CCDC59, DELE1, PRPF19, CUL5, PPP3R1, WDFY1, PAFAH2, GOLT1B, SPARCL1, TSPAN1, CAND1, NPTX1, DET1, SNUPN, KBTBD8, DNM3,
BACE1, SUMO3, GINS1, MARCKS, ZFP36L2, DIDO1, B4GALT6, WSB2, CREB1, MBTD1, RC3H2, CAV1, DDT, SRSF9, KIF1B, LIMK1, ITGB1, SESN2, N4BP2, POFUT1, PDPR, CD44, CBX1, ARL4D, FITM2,
KCTD21, PPM1B, UNG, CEMIP2, RPRD1B, DYNLT1, PDS5B, TLNRD1, USP31, MAFK, GRSF1, DBF4B, ETS1, MRPL3, SUMO1, MESD, IDS, TRIM44, WASF1, PDE3B, FASTKD5, NEDD4, RNF141, PLXND1, BAX,
TTC14, OSBPL3, TMEM123, PRR16, EI24, EIF2B4, ESPNL, PDGFRA, SPIDR, EDA, ITGA2, APPBP2, LAMB1, PHLDA1, ABL2, POLR3D, SESN3, CD83, CREB3L2, ST3GAL6, SLC46A3, TOMM5, ROR1, OTUB1, TIMM10B,
JMY, UNC119B, IMPA2, PLAGL2, RAVER2, MEAK7, CRKL, FAM8A1, UNC45A, ZNF664, SBNO1, MAD2L1, SHE, RASA3, VEGFC, RBM23, EZH2, OSBPL8, ZNF704, FBXL16, SHH, BCL2L11, UBE2K, ACLY, ARF6,
NAP1L3, AKR7A2, ADAM19, GRPEL1, TP53I13, VPS37A, MTMR7, TSC22D2, MEX3B, RAB3GAP1, RAB21, TRMT61A, SLC7A2, NAP1L5, CANT1, PRPF4, TSLIG3A, NME1, GZF1, ERBB3, PLEKHG3, TIFA, CPT1A, CDH24, CALU,
PA2G4, HEATR5A, PNPO, DAB2IP, DGCR2, PCDH18, ZBTB41, SLC25A22, KLHDC3, GPSM2, FAM107B, ILF3, TMEM184B, PGM2L1, MPZL3, PPP4C, TUSC2, PAPPA, ARFGAP2, NUP133, KCND2, ZBTB43, SNAPIN, FBN2, IFNAR2,
RXRA, NUP43, FAM234A, GAREM1, ARPIN, SYS1, ACTR1A, ZNF792, EIF4G1, ABHD17B, FAM219A, COL5A1, UBE2W, MFN1, DAGLA, ZMYM2, BRD8, PEAR1, API5, ECE1, SLC1A2, TMSB10, COX15, SH3GL3, UBR7,
SPCS1, NR2C2, POLR1D, STEAP2, DGKH, EPB41L5, SHANK2, ZSWIM6, SLC7A5, GRIN3A, LIN28B, RBPMS2, ALG9, FIGNL2, NAP1L1, DAZAP1, SLFN5, PDE3A, AP3D1, ARL4C, CLK1, TUBGCP3, MBD3, LIN7C, GLOD4,
KPNB1, MRPS16, ZC3H14, TLCD3A, UBR5, MARCKSL1, TEX261, TULP4, CYRIB, CALCRL, FAM222B, ACSL3, S100A16, TMX3, SATB2, BEX3, NPM1, SFXN2, FBXL2, PIK3CA, RAB5B, RGS4, ENC1, RAB23, LMNA,
GTF2H5, MFHAS1, FNDC3A, PIP5K1A, ENO2, KIF2A, C5orf22, C14orf132, ADARB1, USP22, MAP3K12, ZFX, ELFN2, ZNF106, MICU3, SMAD5, EXOSC7, GLRX5, RAB22A, GNG13, IP6K2, MICAL2, ZHX3, ENTPD6, REV3L,
PDIK1L, CNOT11, THY1, TM2D3, STX2, OPCML, ZNF655, TSC1, MORC3, AEN, ZFP1, ZBTB2, ULBP3, ALG10B, MSN, NR1D2, FBXO31, BICC1, ADAR, TAF1, CHERP, DIAPH1, DFFA, RABGAP1, PRKCSH,
TOB2, NAV3, MED12L, GTF3C5, ATAD2B, SPATA2L, SPTY2D1, FEM1B, BICRA, RBM7, RNF139, ANOS1, ZNF81, ZHX1, ZNF778, CYB561, TGFBR1, TULP3, PMEPA1, PEX5, MBNL2, MDFIC, EPB41, KLF3, F11R,
ADRB2, ZNF621, TLE4, PFKFB4, SUB1, ADAM9, ANKRD17, FAM219B, PLCL2, NRXN3, HMGB3, STYX, LASP1, SNX27, DNAAF9, PSME3, SNRK, CLSTN1, NPTN, TGFBR3, PCK2, APLN, NR2C2AP, LZTS3, SIX2,
GPR174, DNAJC13, THAP1, MEAF6, MED23, FAM217B, DNAJB5, PRAG1, STRADA, ID3, VOPP1, RNF103, FAM76B, GNE, RAB11FIP1, CGN, SYN2, CPD, TMEM170A, TRIM59, FEZ2, RNF146, FRS2, NADK2, XRN1,
ARHGEF7, RARG, ZFAND5, NIP7, SSRP1, MTURN, PRPF38B, SCAF11, BLOC1S5, BUB3, DLD, MIDN, TSPYL4, NUP58, KIAA1549L, TMED3, KLF9, ARL6IP1, SPATA2, CHD7, CTU1, MKRN3, PAK1, UBE2D3, CYB561A3,
DLL4, TXNDC16, RAN, ATAD3B, SYDE1, DAZAP2, GRAMD1B, RCBTB1, DNAJC5, SEC16A, NUFIP2, ACVR1, SPRY2, OLA1, SURF4, NUS1, MAP2K1, LARP1, FGD4, NOVA2, AGPS, KCNK1, AHCTF1, MRS2, TPP1,
KPNA6, PPA1, SMC1A, MRPL30, ELN, HECW2, PXN, CBFA2T3, CD2AP, CACYBP, RASSF8, BTRC, NAA20, LBR, PAK2, TMEM68, GNAS, FADD, PRKCH, WWC1, RAB27A, FOSB, PATZ1, GRK3, RAD1,
SH3PXD2B, CDH5, BBC3, LARP4B, SMARCAD1, PPARG, NCOA2, FOXK2, ATP13A3, DDX3X, NR2F6, PSRC1, RAP2A, ARL5B, ARID1B, PRKAB1, MCM4, VPS35, CUL4B, IQCE, PEX5L, ARHGAP26, ONECUT2, STK39, MAL2,
PCDH7, ACTR6, CTNNB1, TCIM, NFIB, CPOX, PSKH1, ELF4, FGF13, STX6, BLOC1S5-TXNDC5, SRP19, XIAP, PRR14L, PRMT2IP, SFXN1, NRXN1, MSRB3, PHF13, BHLHE40, NCAM1, CHRAC1, NIN, RNPEP, PLCH1,
ZNF324, KCTD2, RMND5B, SEC23IP, POLR3A, ASPH, CDK12, KDM6A, CSRNP1, MSTO1, MMD, CFL2, SALL4, ACER3, ZNF207, ABI2, CRNKL1, MAPKBP1, NAA60, SECISBP2L, PDLIM5, ZNF652, ACVR2A, SNRPN, FAM199X,
MAN2A2, TMEM59, BNIP3L, ZNF800, NREP, EDARADD, AL138752.2, DIPK1A, POU3F2, BCLAF1, TMEM35A, SUCO, TMEM87A, C5orf15, PLEKHG6, TRIM2, IREB2, EDEM1, CELF1, SLC39A9, FAM110B, AGTPBP1, ABCB10, GSPT1, HIVEP2,
MAP3K8, SGMS1, KLHDC10, CASP2, MIER2, PARD6B, SATB1, HNRNPF, AGRN, ZFYVE21, SETD7, TOR3A, LY75, SOWAHA, GAPVD1, YY1AP1, ITGB8, POLE3, CFLAR, CAPN15, NIPA2, GFOD1, PAPOLA, SYT1, NEURL4,
WNT5A, DENND5B, CCDC137, SLC39A11, GATD1, TLCD4, SH3PXD2A, SLC1A3, SERINC3, INSIG1, CORO2B, CTNND1, PPP4R1, GYS1, MAN1A1, B4GALT5, SIX1, SCN1A, FAM78A, GRIP1, RPL13, CSF3, SLC16A1, HOOK1, PRMT9,
TARDBP, FGD6, LMNB2, TAF8, AC013477.1, SMPD4, MAP3K7, SNAP23, MAGI3, DDI2, ZNF141, HINT3, GATA6, DIABLO, MMP16, PDE7B, MRPL49, PDXK, NR6A1, MRPL32, CEPT1, C1orf21, AC253536.7, RND3, BRPF3,
MAPK14, AC068547.1, GCA, GPAM, AP001931.2, VPS13A, BCL3, FZD3, AVL9, MOSMO, HMGCS1, SLC35B4, MOCS3, RNASE1, USP24, DHX15, SERBP1, PPP1CB, PDLIM1, TICRR, ST8SIA3, GCNT2, NAP1L2, IKZF2, LCOR,
DNAJB9, IRF4, WDR36, ESYT1, ADD1, DGKE, NLK, PLPP6, PEAK1, MAGI1, ZNF644, LRP6, SLC1A5, VPS41, DES, AP2B1, KLHL12, UXS1, ERMP1, CNOT7, TOR1AIP1, SLC31A2, SLIT1, ZKSCAN1, ZNF518A,
FAM169A, CDYL, EXTL3, TGOLN2, TTYH3, HEBP1, GFPT2, DNAJC12, CRLF3, TRIM71, SARAF, SPR, AGGF1, ATP2B1, LRPPRC, GLCCI1, RSF1, CDS1, AKAP1, VCAN, ARPP19, CENPQ, CTSL, GNG12, CROT,
MAPK1, WDR82, NSD2, EXOC5, ERI2, FBXO34, DCP1A, SLC35F2, ERC1, ANKRD46, USP46, MEF2C, SH3BP5, SYNJ1, CABLES2, KLHL31, MAFF, PKN2, PITPNA, ST8SIA5, ZBTB39, GRPEL2, MARCHF7, E2F7, AEBP2,
ZNF799, ASAH1, PAH, SRRM2, MMS22L, PDE8A, ZBTB20, STRN, CLDN3, CSF1, SNX14, EDEM3, PPP2R5C, MAP3K9, HLA-B, ARHGAP12, AC008982.1, HNRNPLL, EEF1A1, PPM1K, FSCN1, CLUH, SEH1L, FOSL1, MAP3K20,
BMPR2, FOXN2, HSD17B12, WSB1, LIFR, PPARGC1B, INIP, MYO9A, RUFY3, STC1, AKAP11, EHF, MIS12, SCD, FOXJ3, AGPAT3, KANSL3, GNPNAT1, HMCN1, C1orf52, PRDM2, MOAP1, ATL2, NECAP1, MTERF4,
BCORL1, ZNF134, IRS1, CXCL2, NDFIP1, PWWP2B, MAVS, RNF24, ISL1, ZRANB2, FMN1, SNX11, IFNAR1, CCDC28B, LDHA, SSH2, MRPL28, DOCK1, RIMS3, HYOU1, TMED7, N4BP1, SMCHD1, SDC2, LIMA1,
NFE2L1, PCNX1, TMOD2, PTTG1IP, KDM6B, LUC7L3, TMED5, KPNA5, ZNF470, NECAB1, LSM12, PRR11, SMAD9, DCUN1D4, KIAA0232, ACAA2, UNKL, VGLL4, SRP14, C18orf21, SETD4, CPSF2, EGR3, MIER3, UBFD1,
KIF3B, DUSP18, HS6ST3, NKX2-4, URI1, ALDH1L2, SCRN1, STMN1, CTR9, HGSNAT, EXOC2, WDR43, OPA3, NPC1, AKT3, PRAF2, HBP1, RUNX1, AC091167.2, ZNF84, FAM53C, ZEB2, DNAJC7, ZNF618, CEMIP,
RPIA, OSBPL11, SMURF1, MAGEF1, CDC42BPB, MKLN1, MSL1, KAT14, ZFHX3, DDX17, RAB3D, USP25, SLC16A9, NUDT16, TMCC1, RASL10B, AC231657.3, FASN, TSPAN6, PON2, CLN6, PRDM4, CCDC50, TBC1D4, PDHX,
ATRX, BRCC3, SUV39H1, MBNL1, OTULIN, HSP90AA1, PJA2, ATP11C, POGZ, DNAAF5, SERTAD3, PCDH10, PEBP1, TMEM164, BLTP3A, DICER1, TERF2IP, ZNHIT6, ATAD3A, EIF1AY, JRKL, FLRT2, RPA2, CXCL12, STYK1,
NRBP1, ATRNL1, RMDN3, CNOT6L, KMT2A, SLC9A6, ANKIB1, CCNJ, THRB, PFKM, EGFL7, P2RX5-TAX1BP3, BCAS3, ACTA2, AMOTL2, RFC4, TMEM248, ZBTB18, AC012254.2, AC025283.2, NUAK2, SFXN4, NRARP, APOO, TNRC6A,
DCPH1, PID1, BBX, MUCL1, BTF3L4, CD59, CX3CL1, ENPP4, METTL16, STK24, RAI14, C1R, SPRING1, APEX1, FSTL3, CCDC82, MRTO4, ADNP, WDR18, DAG1, FBXO3, MN1, FAM47E-STBD1, PPIG, SYNRG,
FRYL, LAPTM5, AL365205.1, KIDINS220, STK10, CDK6, TMEM245, ACVR2B, VDAC3, SEL1L, IL24, XXYLT1, FADS2, ADCY2, AP3M1, TOR2A, TP53I11, PPP1R2, MBD2, SOX4, RAB6B, ZCCHC14, CSTF2, CMTM4, RCC2,
ANKRD52, WNK1, FAM120A, MARCHF1, TNRC6B, PLPP2, FAM241A, RELT, CDK5R1, CCNT1, RREB1, SRGAP3, S1PR1, NDUFS7, ZDHHC23, CTTNBP2, PCDH9, ALDH4A1, ZNF678, SNX30, FAM107A, FOXK1, TAF2, CCNA2, RPL28,
SLC15A4, PLCXD2, MBIP, DCAF7, LIN9, ZKSCAN8, IVNS1ABP, TYW3, LIPA, CXADR, PHF10, B4GALT1, WDR37, INA, DAP3, FAM193B, RAB3B, AC015813.2, GTPBP10, RALYL, TIMM10, ETAA1, RMND5A, DAAM1, CMPK1,
GMPS, CBLB, CAMTA2, ZNF211, VIP, BRI3BP, CEP192, BRWD1, MME, TSPYL1, OGA, NDUFA5, MYH9, TRIM23, ATG2A, KCMF1, RBM48, SYNPO, TXNIP, ARF3, DUSP22, FZD4, MEIS2, GNG4, SLC12A4,
C1GALT1, NFIA, GLTP, ARK2N, GGNBP2, PAQR5, SUGP2, CMC4, RAB3IP

microRNA: hsa-miR-27a-3p
